# KCNIP4 IDG ionchannel ARCHS4 coexpression

Organism: Homo sapiens
Source: Enrichr library ARCHS4 IDG Coexp
Set type: genes whose expression correlates most with the named gene across public RNA-seq samples
Resource: http://amp.pharm.mssm.edu/archs4

Genes (299):
SYT2, YWHAG, PPP2R2B, SLC17A7, HCN1, IDS, RAB3A, SCN2A, SCN8A, ARHGDIG, NPTX1, NAPB, ANK2, RCAN2, RPH3A, SLC1A2, ATP1B1, AJAP1, KCTD8, SCN2B, SYNGR1, GLRB, ADAM11, ANO4, NELL1,
PRNP, LONRF2, GABBR2, ST8SIA3, ATP2B3, ASTN1, CPLX1, KCNK1, ANKS1B, FRRS1L, SNPH, KIF1A, GAS7, TRIM9, RP5-1187M17.10, KCNQ2, WASHC2A, DLGAP1, CAMK2N1, SYP, BTBD8, ARHGEF33, ASPNAT, KIF5A, RAPGEF4,
PCP4, GABRB1, KIAA0513, CHN1, STXBP1, BSN, CDH18, SH3GL2, PRRT1, CLCN4, NDFIP1, RIMS3, SYNPR, RASGRF1, C11orf87, FRMPD4, DNM1, NRK, HPCAL4, GDI1, KCNC1, ZNF365, SPTBN4, CDS1, LARGE1,
CA8, GABRD, CNKSR2, CHRNA3, GABRA2, MAPT, RTN3, PPP4R4, SYNJ1, CALM3, SYN1, CHRM1, KRT222, KCNJ9, ARHGAP5, MAPRE3, GABBR1, UNC13A, NCDN, PLPPR4, SNAP91, ATRNL1, GPRC5B, ATL1, SV2B,
GABRG2, PCDHGC5, DLG4, MICU3, INPP5A, LPCAT4, IQSEC3, TMEM59L, NSG2, BEX4, NRN1, NCS1, TMEM130, MDH1, KCNJ4, MYO5A, RTN1, PSD3, SERPINI1, ARHGAP26, KIF3C, DNAJC6, SLC5A11, SYT11, TUBB4A,
CLSTN3, SULT4A1, CABP1, RGS7BP, PSD2, SLC6A17, PRKCG, SCN3B, SEPTIN3, SLC1A6, FAIM2, RORA, CA11, GRM5, PPP2R2C, SYT1, NRXN2, ADAM22, GABRA6, CAMK2B, CACNB4, CLEC2L, SNCG, SV2A, MTURN,
NPTXR, ALDOC, AK5, KCND2, HTR5A, NPTN, C5orf58, CCK, CACNA1G, SLC12A5, NAP1L2, METTL21C, NGEF, GRIN2A, CREG2, RUNDC3A, PACSIN1, ADCY1, RAB6B, ATP6V1G2, PHF24, PNMA8A, CAMK2A, HSPA12A, FAM163B,
JPH3, SELENOW, PREPL, SMIM43, NMNAT2, KLHL1, DLG2, TPPP, JPH4, GRIK1, CEND1, KCNS1, CNTNAP1, GNAO1, TRPC3, TCEAL2, PVALB, BEND6, KCNA1, ITPR1, PNMA3, CALY, SLC8A2, PHYHIP, STX1B,
SHISA6, GRID2, GPR158, RGS8, SNCB, SPOCK3, YWHAH, LYNX1, CAMSAP2, GNG3, VSNL1, OMG, ITPKA, KIAA1549L, PSD, KNDC1, CALB1, GPR63, DOCK3, CORO2B, MAP7D2, KCNAB1, GABARAPL2, SCN1A, DYNC1I1,
GABRA1, SLC24A2, CLIP3, SEZ6L, RBFOX1, CDK5R1, CPLX2, TCEAL6, GRIN1, ELMOD1, LANCL1, TSPAN7, CNTN3, PEBP1, SPINK6, BRSK1, HAPLN4, SMPDL3B, SEZ6L2, KCNS2, MAPK8IP2, CACNG3, ENO2, ATP2B2, PRKAR1B,
SLC8A1, DGKH, MAP1A, KCNH1, NTM, NDUFAF4, SHC3, SLC4A10, RTN4, PRRT2, CLVS2, ATP1A3, SLC6A7, B4GAT1, CADM3, DIRAS2, SYN2, OLFM1, SCAMP5, CALM1, KALRN, ADAM23, GABRA4, DNM3, GRIA2,
OPCML, TMEM178A, DPP10, DCLK1, VAMP2, DNER, PTPRR, KCNC2, PCP2, TSPYL4, FAM131B, NDRG4, PNMA8B, ARHGAP20, SLC22A17, TMOD2, LGI3, GRM1, KCNA2, PEX5L, KCNT1, SNAP25, KCNMA1, CADM2
